axon choice point recognition
Mus musculus, Gene Ontology annotations

The recognition of molecules at a choice point by an axon growth cone; at a choice point the growth cone determines the direction of its future growth.

Identifier: GO:0016198
Parent terms: is a neuron recognition; part of axon guidance
Child terms with annotated genes: axon midline choice point recognition (7)
Aspect: biological process
Evidence codes: IBA biological aspect of ancestor; IMP mutant phenotype

Genes annotated directly (2):
- Efnb3 (ephrin B3): acts upstream of or within, IMP PMID:11182083
- Gap43 (growth associated protein 43): acts upstream of or within, IMP (occurs in retinal ganglion cell; occurs in optic nerve) PMID:7859286; IMP (occurs in retinal ganglion cell; occurs in optic chiasma) PMID:7859286 | involved in, IBA

Further genes annotated to more specific terms (7):
App Diaph1 Diaph2 Foxg1 Robo1 Robo2 Robo3
